# PMC10247733-41408 2023 863 MOESM2 ESM.pdf-43-BNC1 BNC1

Organism: Homo sapiens
Source: Enrichr library Rummagene transcription factors
Set type: gene sets mined from supplementary tables of open-access papers
Resource: https://rummagene.com/

Genes (32):
BNC2, BNIP1, BNIP2, BNIP3, BNIP3L, BNIPL, BOC, BOD1, BOD1L1, BOD1L2, BOK, BOLA1, BOLA2, BOLA2B, BOLA3, BOLL, BOP1, BORA, BPGM, BPHL, BPI, BPIFA1, BPIFA2, BPIFA3, BPIFB1,
BPIFB2, BPIFB3, BPIFB4, BPIFB6, BPIFC, BPNT1, BPTF

Study: PMC10247733
